axonemal central apparatus assembly (GO:1904158)
Mus musculus, miEAA, GO Annotations indirect mature

microRNAs (2):
mmu-miR-3473c, mmu-miR-337-5p
